# injured treg

Organism: Homo sapiens
Source: Enrichr library Enrichr Users Contributed Lists 2020
Set type: gene lists contributed by users
Resource: https://maayanlab.cloud/Enrichr

Genes (314):
SAMSN1, GMIP, RINL, TAP1, NCF4, ACTG1, GLIPR2, DEF6, PRR7, RRAD, CSF2, MCM6, PARVG, PPIL1, TPT1, LYPLA2, EIF3H, DERA, CD44, DOK2, NME1, AEBP2, MRTO4, RBM3, RCC1,
PHGDH, CTSC, COTL1, CCR2, CRIP1, VAV1, LPXN, PPP4C, ITGB2, PTPN18, IFI30, PTPN6, PABPC1, LIME1, NUP210, SP110, ZC3H12D, TNFSF11, HMGA1, TFF1, RPS20, RASAL1, IL5, TPT1P8, ADAM19,
CD37, MCM2, RPL10A, HELLS, STAT4, ARPC5, CYTIP, LTB, PABPC3, S100A4, RPSA, MTHFD2, CCNF, MXD1, RBM38, PKM, PSME2, LGALS1, IL7R, PSMB8, ERH, CCR4, TNFRSF13B, PRKCB, HCLS1,
TNFRSF4, FXYD5, CD6, APAF1, SELPLG, SLC38A1, RILPL2, RAB27A, GMFG, CCND2, TNFSF8, NOC4L, RPS2, STAP1, RPSA2, NFKBIZ, TMSB10, ZBTB1, PODNL1, ODC1, CAMK4, CD3D, TICRR, ADCY7, MIF,
CD52, IKBKE, RPS10, METTL23, NFKB2, HMGB2, ACAP1, TSPAN13, NFATC2, TNFSF14, KCNAB2, CD72, IL18RAP, ZAP70, RRM1, MIF4GD, TNIK, HIF1A, CBFB, SEMA4B, IL2RG, VTA1, CD3E, MTHFD1L, RAN,
HSCB, MCM7, CD2, CAPG, EMB, EZH2, LCP2, PSAT1, GM2A, CHST10, KBTBD11, RAB11FIP1, NCKAP1L, RASSF5, SYTL1, DUT, CD4, ASS1, IGFLR1, LCK, PSTPIP1, GPR65, JAK3, IL2RA, TMEM154,
PCNA, GPR183, EEF1A1P5, SLC7A5, NFKBIE, IL17A, RUNX3, ARHGAP9, CTSS, CD247, NRIP1, NEU3, LIG1, UHRF1, PPP1R18, LAPTM5, MCM5, UNC13D, RAMP1, HMGCR, TMC8, PTPRCAP, DNAJC9, BZW2, RPLP0P6,
TOX, STAMBPL1, ITIH5, BIRC3, CDK6, SHISA5, CCDC88B, CD82, TNFRSF18, PIK3CG, TRAT1, KLHL6, SEC11C, NPM1, CYBA, NCBP1, RPL32, MCM4, TNFRSF1B, STAT5A, SPN, THY1, ADAM8, RPL24, ABRACL,
HMGN2, RAP1A, SEMA4D, GALNT6, SMS, FERMT3, ARL5C, UTF1, ACOT7, BUB1, SFMBT2, TSPAN32, SKAP1, HSD11B1, MAP4K1, PFN1, NANS, PYCARD, BATF, DHPS, RAC2, ACTB, RBMX, IL27RA, SNRPA1,
FMNL1, RPS11, RPLP0, LSP1, CORO1A, POLE4, HDDC2, LIMD2, SOCS3, DDIT4, HVCN1, OLA1, RPL31, CD83, S100A10, WAS, MAPKAPK3, FKBP5, TYK2, RGS10, IL21R, SH3BGRL3, ALDH18A1, RPL18, DCAF15,
ICOS, ATAD2, CD5, UBE2J1, RFC4, LCP1, RELB, RPS12, RPS3, LDHA, EBPL, CCR9, EEF1A1, SNRPF, RHOF, SLC7A1, BAK1, NHP2, BCL3, GFI1, NRN1, ARHGAP30, FCHO1, TNFRSF9, PADI2,
RGS19, RPS26P11, EIF3F, ACTR3, PPA1, GRB2, IMPA1, RIPK3, GABPB1, ARHGDIB, HACD3, MYO1G, RPL30, TMSB4X, NFKBIA, SYNGR2, ITGB3, RPS9, CD48, RAP2C, PGLYRP1, RPS13, RAB8B, LMNB1, CAPZA1,
KDM2B, ITGB7, MRPL45, GLIPR1, NFKB1, SORCS2, RPS26, TRAF1, TANK, RPS6KA1, ICAM1, ARRB2, LSM2, CDCA7
